Set: mesenchymal cell
Species: Homo sapiens
Database: Harmonizome dataset TISSUES Text-mining Tissue Protein Expression Evidence Scores
Description: An undifferentiated cell found in mesenchyme and capable of differentiating into various specialized connective tissues. (BRENDA Tissue and Enzyme Source Ontology, BTO_0002625)
Set type: tissue
Association: protein-tissue associations from automated text-mining of biomedical literature
Measurement: association by text-mining

Genes (643):
BMP2, RUNX2, TGFB1, FN1, SOX9, BMP4, BGLAP, CDH1, ALPL, ALPP, ALPG, SHH, CD34, CDH2, FGF7, SP7, IHH, MSX2, ACAN, FGF1, CD44, TNC, TGFB3, MSX1, FGF10,
PDGFB, BMP7, MET, NOG, FGFR2, FGF2, COL2A1, TWIST1, ZEB1, HGF, THY1, CCN2, PCNA, MYOD1, IBSP, CDH11, SPP1, WNT3A, TGFB2, SOX5, NES, ADAM33, MMP2, IGF1, PDGFRB,
SMAD2, DKK1, BMPR1A, AMELX, VEGFA, AMELY, BMP6, HBA1, VCAN, ZEB2, PTHLH, SMAD3, HBA2, F8, DSPP, FGF8, ZNF431, COL1A2, NOTCH1, PPARG, SNAI1, TAGLN, SPARC, SOX6, MMP9,
PTCH1, GLI1, BARX1, PDGFRA, FGF4, ENO2, MMP13, DES, S100A4, FGF9, BMP3, CD68, NANOG, IL1B, NID1, WNT5A, TWIST2, CHD9, MCAM, PROM1, GDF5, SMAD4, MNX1, GFAP, SMAD5,
MMP1, PAX2, DLX5, WNT1, PAX9, FOXF1, WFDC1, HOXA13, HNF4A, AMBN, STX2, FOXD2, TNF, BGN, SIX2, DCN, MESP1, SMAD7, GATA4, AKT1, MYOG, INS, AR, ITGA8, ALX1,
SDC1, WNT10B, FOXL1, COL1A1, FGFR3, SOX2, BMPR2, FOXC1, FAM180A, TIMP2, WNT7B, NGFR, KLF4, SDC2, SDC3, SPRY1, SFTPC, EFNB2, LEF1, RUNX3, ANGPT1, HOXB5, CXCL12, WNT9B, SRF,
TGFBR2, RUNX1, WNT7A, FGFR1, CD24, ISL1, VCAM1, SMO, WNT6, FOXN1, BTF3L4, FLT1, PTH, COL10A1, TGFBR1, FOXC2, ACP3, KRT19, TCF21, SMAD6, KRT8, TP53, TJP1, VWF, STK36,
GLI2, TBX18, COMP, ITGA5, NCAM1, HMCN2, MMP14, MB, LAMB2, PAX3, ITGA11, HAS2, PRRX1, CEBPZ, JUN, HOXA11, MYOCD, GLI3, PCOLCE, PDGFA, KLF10, LRP5, AMHR2, HOXD13, SLX9,
TIMP1, SFRP2, KIAA0586, CDH5, CRABP1, POSTN, CFAP65, DSP, GJA1, CHRD, CCND1, FBLN2, WNT3, FBN2, ESRP2, LTBR, WNT5B, MRC2, NR2F2, DKK2, JAG1, PTGS2, FZD1, MECOM, WNT2,
TBX1, JUP, SEMA4B, MMP3, ZP2, CSF2, AFP, IL1A, SNAI2, LHX8, PAX1, NOTCH2NLA, PAK2, TNFRSF11B, GLB1, NOTCH2, FGF6, LHX6, ALCAM, IL6, ELN, PDGFC, IGFBP5, FIBIN, SPRY2,
ITGB1, KIF27, VIM, SOX12, FSTL1, DNM2, SOX10, B3GAT1, WT1, PITX2, TNFSF11, KERA, LYZ, ESRP1, TRPS1, ICAM1, FRAS1, PLAU, GDF6, CYTL1, VCL, PLG, COL13A1, ESR1, FGF20,
COL11A2P1, PHF14, CALD1, EPHB3, WNT2B, DLX6, HMGA2, HLA-G, FOS, CTSK, FBLN1, ETS1, SRY, SOX11, SRC, PGR, EGFR, ALB, KRT18, TF, SPON2, KDR, SAMD7, PLCH1, SHOX2,
ITGA2, CDH4, SMAD9, NOTCH4, TIE1, FBN3, HRAS, DZIP1L, LFNG, MOSPD1, PTCH2, HEY1, GFPT2, WIF1, ID1, LOX, SPRED1, CDH7, PCDHG@, LRP6, POU5F1, DLL1, TSPAN18, DLX3, LPL,
FGF3, FGFR4, SFRP1, LMX1B, DLK1, FST, MKI67, TFG, KRT12, BMPR1B, DKK3, CDH19, EDN3, GDNF, SETDB1, TUFT1, NOTCH3, BMP1, KRT5, KAZALD1, COL6A1, ACTG2, DNTT, HSD3B1, ALX4,
MOSPD2, NID2, RAB39B, COL11A2, NECTIN1, CTNNB1, BMP5, TBX4, CYP26B1, CLCN7, SUFU, FREM1, NPNT, MATN1, MAPK8, MMP8, NGF, BARX2, AQP5, HOXA10, EXT1, CBFB, TBX20, POU5F1B, SERPINH1,
UNCX, TAT, ADGRG3, IL3, MEPE, LGR4, TP53INP2, TMEM119, WWTR1, MYF5, NEO1, COL26A1, THBS1, SEMA3D, ILK, PDGFD, MTOR, HOXC12, TSC2, SFRP4, CNN1, CEBPB, KRT7, PTN, WNT10A,
CXCL6, SYP, RECK, MIB1, IL36A, RBP1, HOXD11, S100A9, IGF2, DDR2, MBTPS1, MRAS, AGTR2, EWSR1, SEMA3F, DLK2, ERBB3, NTRK3, CSF1, MYH11, HBEGF, ERBB2, MDM2, ADAM28, NEDD9,
IVL, PAGE1, PROX1, HAND2, CCL2, PLAG1, GSK3B, ACTA2, HAPLN1, INHBE, RBMS3, FOXA2, MDK, HOXA9, PROS2P, NPAT, PKDCC, LSP1, DRAM1, PCOLCE2, TCIRG1, LAMA4, F2R, GDF10, FLG,
MEF2C, RBPJ, DCHS1, FBN1, PAX4, CCN1, ECSIT, RB1, TNFRSF12A, NLK, ACVR1, SLC26A2, SRSF5, RAC3, FGF16, FABP4, CTNND1, RAC1, PAX6, KRT20, FRZB, WNT9A, AXL, HGFAC, KIF26B,
OVOL2, ETV5, HMGN2, WNT11, EDA, MMRN1, TCF4, DBX2, COL5A3, HOXD12, FOXN2, OGN, ITGA1, CASP3, CD248, EPHA4, B3GNT7, XAB2, FBXW4, CXCL13, MAPK14, NTN3, L3MBTL1, PDPN, FBXW11,
NPR2, OSR2, SCRG1, IL7R, INHBC, CFD, SVEP1, MIR21, EFNB1, PSMD10, HNRNPH2, KITLG, SOST, LUM, TBX5, DHH, EDNRB, DKK4, FHL2, FMN1, RBM25, TERT, LHX2, PLS3, EYA1,
SALL1, UPF3B, SMARCA4, FCRLB, PRTG, HLX, BAMBI, HDAC4, DVL1, IGFBP6, MGP, STAT3, CHGA, POU3F3, DLX4, ENAH, CLDN4, FLI1, MMRN2, CDH20, GLRB, ID2, PGM1, FUT4, SIX1,
PRMT7, ITGB4, ALDH1A2, GDF2, ITGAV, SPRY4, CDC42, NR3C1, SDC4, PAX7, ZFP64, CFDP1, CDKN1A, ROS1, GDF7, NFKBIA, IGFBP1, EMILIN1, SOX4, GGTLC2, ADAMTS9, TEAD2, SI, IGFBP3, TMEM45A,
MIR4315-2, MIR4315-1, HIF1A, HOXB7, FOXD3, LGALS1, FREM3, WIPF1, SERPINE2, MSGN1, NELL1, DAZL, MOSPD3, NTF3, ITGAL, ADAMTS14, H3-7, AAAS, CD4, HMCN1, MIRLET7C, H3-3A, H3-3B, PRRX2, GNPTG,
ESR2, PRKAR2B, INSL3, TNS1, KRT17, MITF, SKI, GLIS1, KRT13, DNAH8, GJC1, SMURF2, PCSK6, HEY2, BNC2, CLEC3B, DLL4, NFATC1, IL33R, AXIN1, CCR2, CCND2, FKBP1A, DUSP6, CD163,
JAG2, MPZL1, PTGES3, GAPDH, FZD7, DPP4, PCDHGA10, ITGAM, GFRA3, CITED1, LAMA5, NR5A1, DICER1, VGLL3, FOXP2, PDLIM7, ST13, SRSF4
